# Myofibroblast, Epithelium

Organism: Homo sapiens
Source: CellMarker 2.0
Tissue: Epithelium
Condition: normal

Marker genes (18):
- HPGD (15-hydroxyprostaglandin dehydrogenase): experiment (PMID 33406409)
- WNT10A (Wnt family member 10A): experiment (PMID 33406409)
- STX2 (syntaxin 2): experiment (PMID 33406409)
- GATA6 (GATA binding protein 6): experiment (PMID 33406409)
- GINS2 (GINS complex subunit 2): experiment (PMID 33406409)
- MYH11 (myosin heavy chain 11): experiment (PMID 33406409)
- CENPF (centromere protein F): experiment (PMID 33406409)
- IL18 (interleukin 18): experiment (PMID 33406409)
- TYMS (thymidylate synthetase): experiment (PMID 33406409)
- ACTA2 (actin alpha 2, smooth muscle): experiment (PMID 33406409)
- GREM2 (gremlin 2, DAN family BMP antagonist): experiment (PMID 33406409)
- ADAMDEC1 (ADAM like decysin 1): experiment (PMID 33406409)
- TOP2A (DNA topoisomerase II alpha): experiment (PMID 33406409)
- MFAP4 (microfibril associated protein 4): experiment (PMID 33406409)
- SOX6 (SRY-box transcription factor 6): experiment (PMID 33406409)
- ADAM28 (ADAM metallopeptidase domain 28): experiment (PMID 33406409)
- PCLAF (PCNA clamp associated factor): experiment (PMID 33406409)
- MKI67 (marker of proliferation Ki-67): experiment (PMID 33406409)

Cell Ontology: CL:0000186
Papers: Spatiotemporal analysis of human intestinal development at single-cell resolution. Cell 2021 (PMID 33406409)
